GO term: tubulin complex assembly
Species: Gallus gallus
Database: Gene Ontology annotations
Description: The aggregation and bonding together of alpha- and beta-tubulin to form a tubulin heterodimer.
Identifier: GO:0007021
Synonyms: tubulin assembly
Parent terms: is a protein-containing complex assembly
Child terms with annotated genes: post-chaperonin tubulin folding pathway (6)
Aspect: biological process
Evidence codes: IBA biological aspect of ancestor; IEA electronic annotation

Genes annotated directly (3):
- TBCA (tubulin folding cofactor A): involved in, IEA; IBA
- TBCB (tubulin folding cofactor B): involved in, IEA
- TBCD (tubulin folding cofactor D): involved in, IEA

Further genes annotated to more specific terms (3):
TBCC, TBCE, TBCEL
